Disease: atrial fibrillation
Species: Xenopus tropicalis
Database: Alliance of Genome Resources disease annotations
Description: A heart conduction disease that is characterized by uncoordinated electrical activity in the heart's upper chambers (the atria), which causes the heartbeat to become fast and irregular and has symptoms palpitations, weakness, fatigue, lightheadedness, dizziness, confusion, shortness of breath and chest pain.
Identifier: DOID:0060224
Synonyms: A-fib; AFib; atrial fibrillations; auricular fibrillation; auricular fibrillations; persistent atrial fibrillation
Parent terms: is a heart conduction disease; is a Cardiac Arrhythmias
Child terms with annotated genes: familial atrial fibrillation (16)
Evidence codes: IEA electronic annotation

Associated genes (59):
- tlr2 (toll like receptor 2): marker via orthology, IEA based on TLR2 (Hsa)
- vegfb (vascular endothelial growth factor B): marker via orthology, IEA based on VEGFA (Hsa)
- ren (renin): marker via orthology, IEA based on REN (Hsa)
- gata5 (GATA binding protein 5): implicated via orthology, IEA based on GATA5 (Hsa)
- gja1 (gap junction protein alpha 1): marker via orthology, IEA based on GJA1 (Hsa), Gja1 (Rno)
- kcne1 (potassium channel, voltage gated subfamily E regulatory beta subunit 1): implicated via orthology, IEA based on KCNE1 (Hsa)
- LOC100489735 (matrix metalloproteinase-18): implicated via orthology, IEA based on MMP3 (Hsa)
- il6 (interleukin 6): marker via orthology, IEA based on IL6 (Hsa)
- hgf (hepatocyte growth factor): marker via orthology, IEA based on HGF (Hsa)
- LOC100491214 (matrix metalloproteinase-18): implicated via orthology, IEA based on MMP3 (Hsa)
- kdrl (kinase insert domain receptor like): marker via orthology, IEA based on FLT1 (Hsa)
- sod1 (superoxide dismutase 1): marker via orthology, IEA based on SOD1 (Hsa)
- alb (albumin): marker via orthology, IEA based on ALB (Hsa)
- agtr1 (angiotensin II receptor type 1): marker via orthology, IEA based on AGTR1 (Hsa)
- gpx3 (glutathione peroxidase 3): marker via orthology, IEA based on GPX3 (Hsa)
- cdkn1a (cyclin-dependent kinase inhibitor 1A): marker via orthology, IEA based on CDKN1A (Hsa)
- crp.2 (C-reactive protein, pentraxin-related, gene 2): marker via orthology, IEA based on CRP (Hsa)
- ptgir (prostaglandin I2 receptor): marker via orthology, IEA based on PTGIR (Hsa)
- LOC100485927 (toll-like receptor 2 type-2): marker via orthology, IEA based on TLR2 (Hsa)
- LOC101735096 (integrin alpha-D): marker via orthology, IEA based on ITGAM (Hsa)
- rbm20 (RNA binding motif protein 20): implicated via orthology, IEA based on Rbm20 (Mmu)
- tnf (tumor necrosis factor): marker via orthology, IEA based on TNF (Hsa)
- apln (apelin): marker via orthology, IEA based on APLN (Hsa)
- kcnq1 (potassium channel, voltage gated KQT-like subfamily Q, member 1): implicated via orthology, IEA based on KCNQ1 (Hsa)
- ace (angiotensin I converting enzyme): implicated via orthology, IEA based on ACE (Hsa)
- apcs.3 (amyloid P component, serum gene 1): marker via orthology, IEA based on CRP (Hsa)
- tcf21 (transcription factor 21): implicated via orthology, IEA based on TCF21 (Hsa)
- LOC116408818 (parathyroid hormone 4-like): marker via orthology, IEA based on PTH (Hsa)
- cand2 (cullin-associated and neddylation-dissociated 2 (putative)): implicated via orthology, IEA based on CAND2 (Hsa)
- crp.1 (C-reactive protein, pentraxin-related, gene 1): marker via orthology, IEA based on CRP (Hsa)
- kcne2 (potassium channel, voltage gated subfamily E regulatory beta subunit 2): implicated via orthology, IEA based on KCNE2 (Hsa)
- mmp2 (matrix metallopeptidase 2): marker via orthology, IEA based on MMP2 (Hsa)
- apcs.2 (amyloid P component, serum, gene 2): marker via orthology, IEA based on CRP (Hsa)
- hif1a (hypoxia inducible factor 1 subunit alpha): marker via orthology, IEA based on HIF1A (Hsa)
- agt (angiotensinogen): implicated via orthology, IEA based on AGT (Hsa)
- robo1 (roundabout guidance receptor 1): marker via orthology, IEA based on ROBO1 (Hsa)
- slc8a1 (solute carrier family 8 (sodium/calcium exchanger), member 1): implicated via orthology, IEA based on slc8a1a (Dre)
- mmp9.2 (matrix metallopeptidase 9 gene 2): marker via orthology, IEA based on MMP9 (Hsa)
- cd36 (CD36 molecule (CD36 blood group)): marker via orthology, IEA based on CD36 (Hsa)
- mmp1 (matrix metallopeptidase 1): marker via orthology, IEA based on MMP1 (Hsa)
- vegfa (vascular endothelial growth factor A): marker via orthology, IEA based on VEGFA (Hsa)
- gja5 (gap junction protein alpha 5): marker via orthology, IEA based on GJA5 (Hsa)
- LOC116407803 (integrin alpha-M-like): marker via orthology, IEA based on ITGAM (Hsa)
- xilr1 (Ig-like receptor 1): marker via orthology, IEA based on GP6 (Hsa)
- cd36l (CD36 molecule (thrombospondin receptor)-like): marker via orthology, IEA based on CD36 (Hsa)
- ttn (titin): implicated via orthology, IEA based on ttn.2 (Dre)
- kcnj2 (potassium inwardly rectifying channel subfamily J member 2): marker via orthology, IEA based on KCNJ2 (Hsa)
- vwf (von Willebrand factor): implicated via orthology, IEA based on VWF (Hsa)
- isl1 (ISL LIM homeobox 1): implicated via orthology, IEA based on ISL1 (Hsa)
- ank2 (ankyrin 2, neuronal): implicated via orthology, IEA based on ANK2 (Hsa)
- itgad (integrin subunit alpha D): marker via orthology, IEA based on ITGAM (Hsa)
- gsn (gelsolin): implicated via orthology, IEA based on GSN (Hsa)
- edn1 (endothelin 1): marker via orthology, IEA based on EDN1 (Hsa)
- serpine1 (serpin peptidase inhibitor, clade E (nexin, plasminogen activator inhibitor type 1), member 1): marker via orthology, IEA based on SERPINE1 (Hsa)
- tgfb1 (transforming growth factor beta 1): marker via orthology, IEA based on TGFB1 (Hsa)
- agxt2 (alanine--glyoxylate aminotransferase 2): implicated via orthology, IEA based on AGXT2 (Hsa)
- kcnj5 (potassium inwardly rectifying channel subfamily J member 5): implicated via orthology, IEA based on KCNJ5 (Hsa)
- slit2 (slit guidance ligand 2): marker via orthology, IEA based on SLIT2 (Hsa)
- cd40 (CD40 molecule, TNF receptor superfamily member 5): marker via orthology, IEA based on CD40 (Hsa)

Further genes annotated to more specific terms (11):
nppa scn2b zfhx3 scn3b myl4 nup155 nkx2-6 abcc9 kcna5 scn5a scn1b
